Organism: Homo sapiens
Source: Harmonizome dataset GO Cellular Component Annotations 2015
Set type: cellular component

Genes (39):
- DCTN1 (dynactin subunit 1)
- DCTN2 (dynactin subunit 2)
- DCTN4 (dynactin subunit 4)
- DNAH1 (dynein axonemal heavy chain 1)
- DNAH10 (dynein axonemal heavy chain 10)
- DNAH11 (dynein axonemal heavy chain 11)
- DNAH12 (dynein axonemal heavy chain 12)
- DNAH14 (dynein axonemal heavy chain 14)
- DNAH2 (dynein axonemal heavy chain 2)
- DNAH3 (dynein axonemal heavy chain 3)
- DNAH5 (dynein axonemal heavy chain 5)
- DNAH6 (dynein axonemal heavy chain 6)
- DNAH7 (dynein axonemal heavy chain 7)
- DNAH8 (dynein axonemal heavy chain 8)
- DNAH9 (dynein axonemal heavy chain 9)
- DNAI1 (dynein axonemal intermediate chain 1)
- DNAI2 (dynein axonemal intermediate chain 2)
- DNAL4 (dynein axonemal light chain 4)
- DNALI1 (dynein axonemal light intermediate chain 1)
- DNHD1 (dynein heavy chain domain 1)
- DYNC1H1 (dynein cytoplasmic 1 heavy chain 1)
- DYNC1I1 (dynein cytoplasmic 1 intermediate chain 1)
- DYNC1I2 (dynein cytoplasmic 1 intermediate chain 2)
- DYNC1LI1 (dynein cytoplasmic 1 light intermediate chain 1)
- DYNC1LI2 (dynein cytoplasmic 1 light intermediate chain 2)
- DYNC2H1 (dynein cytoplasmic 2 heavy chain 1)
- DYNC2LI1 (dynein cytoplasmic 2 light intermediate chain 1)
- DYNLL1 (dynein light chain LC8-type 1)
- DYNLL2 (dynein light chain LC8-type 2)
- DYNLRB1 (dynein light chain roadblock-type 1)
- DYNLRB2 (dynein light chain roadblock-type 2)
- DYNLT1 (dynein light chain Tctex-type 1)
- DYNLT2 (dynein light chain Tctex-type 2)
- DYNLT3 (dynein light chain Tctex-type 3)
- HDAC6 (histone deacetylase 6)
- ODAD1 (outer dynein arm docking complex subunit 1)
- SNX4 (sorting nexin 4)
- TOPORS (TOP1 binding arginine/serine rich protein, E3 ubiquitin ligase)
- TPR (translocated promoter region, nuclear basket protein)

Gene set: dynein complex
Any of several large complexes that contain two or three dynein heavy chains and several light chains, and have microtubule motor activity. (Gene Ontology, GO_0030286)
Link: http://amigo.geneontology.org/amigo/term/GO:0030286
